# inositol-3-phosphate synthase activity

Organism: Rattus norvegicus
Source: Gene Ontology annotations
Aspect: molecular function
Evidence codes: IBA biological aspect of ancestor; IDA direct assay; IEA electronic annotation; ISO sequence orthology

Catalysis of the reaction: D-glucose 6-phosphate = 1D-myo-inositol 3-phosphate. This reaction requires NAD, which dehydrogenates the CHOH group to CO at C-5 of the glucose 6-phosphate, making C-6 into an active methylene, able to condense with the aldehyde at C-1. Finally, the enzyme-bound NADH reconverts C-5 into the CHOH form.

Genes annotated directly (1):
- Isyna1 (inositol-3-phosphate synthase 1): enables, IDA PMID:19188364; IDA PMID:23504145; IDA PMID:6773943; IDA PMID:885873; 3 more

Identifier: GO:0004512
Parent terms: is a intramolecular lyase activity
